Disease: retinal arterial tortuosity
Species: Homo sapiens
Database: Alliance of Genome Resources disease annotations
Description: An artery disease characterized by pronounced tortuosity of second- and third-order retinal arteries with normal first-order arteries and venous system that has material basis in heterozygous mutation in the COL4A1 gene on chromosome 13q34.
Identifier: DOID:0111547
Synonyms: RATOR; retinal arteriolar tortuosity; RETINAL HEMORRHAGE WITH VASCULAR TORTUOSITY; tortuosity of retinal arteries
Parent terms: is a autosomal dominant disease; is a artery disease; is a retinal disease; is a Retinal Hemorrhage; is a Vascular Malformations
Evidence codes: IAGP association of genotype and phenotype

Associated genes (1):
- COL4A1 (collagen type IV alpha 1 chain): implicated, IAGP
